Schizophrenia, Paranoid
Homo sapiens, Harmonizome dataset CTD Gene-Disease Associations

Link: http://ctdbase.org/detail.go?type=disease&acc=MESH:D012563
Set type: disease
Association: gene-disease associations by manual literature curation
Measurement: association by literature curation

Genes (25):
- DPYSL2 (dihydropyrimidinase like 2)
- DRD2 (dopamine receptor D2)
- PRL (prolactin)
- HTR2C (5-hydroxytryptamine receptor 2C)
- KCNH2 (potassium voltage-gated channel subfamily H member 2)
- SLC22A2 (solute carrier family 22 member 2)
- HTR1A (5-hydroxytryptamine receptor 1A)
- HTR2A (5-hydroxytryptamine receptor 2A)
- DRD1 (dopamine receptor D1)
- CYP2D6 (cytochrome P450 family 2 subfamily D member 6 (gene/pseudogene))
- CYP3A4 (cytochrome P450 family 3 subfamily A member 4)
- ABCB1 (ATP binding cassette subfamily B member 1)
- MAOB (monoamine oxidase B)
- SREBF2 (sterol regulatory element binding transcription factor 2)
- BDNF (brain derived neurotrophic factor)
- HMGCS1 (3-hydroxy-3-methylglutaryl-CoA synthase 1)
- FNDC4 (fibronectin type III domain containing 4)
- CAMK2A (calcium/calmodulin dependent protein kinase II alpha)
- GDPD3 (glycerophosphodiester phosphodiesterase domain containing 3)
- SLC6A4 (solute carrier family 6 member 4)
- CYP2C19 (cytochrome P450 family 2 subfamily C member 19)
- GAD1 (glutamate decarboxylase 1)
- DRD3 (dopamine receptor D3)
- ADCY5 (adenylate cyclase 5)
- ABCG2 (ATP binding cassette subfamily G member 2 (JR blood group))
